Relations of Homo sapiens C15orf40 in curated interaction databases, through Pathway Commons

C15orf40 interacts with ACSL3 (IntAct/BioGRID) [PMID 30021884]; ATF2 (BIND) [PMID 15546613]; CALML3 (BioGRID) [PMID 33961781]; CLIC2 (BioGRID) [PMID 33961781]; CREB1 (BIND) [PMID 15688015]; E2F1 (BIND) [PMID 11799066, 11799067]; E2F4 (BIND) [PMID 11799066, 11799067, 15525513, 15782160]; ERCC1 (BioGRID) [PMID 26344197]; JUN (BIND) [PMID 15546613, 15688015]; JUND (BIND) [PMID 15688015]; KLHL36 (BioGRID) [PMID 33961781]; METTL1 (BioGRID) [PMID 26344197]; POLR2A (BIND) [PMID 15899964]; RBL2 (BIND) [PMID 15525513]; SAP30 (BioGRID) [PMID 33961781]; TAF1 (BIND) [PMID 15899964, 15988478]; TPD52L2 (BioGRID) [PMID 35831314]; ZRANB1 (BioGRID) [PMID 35944360].